Set: FGR
Species: Homo sapiens
Database: Harmonizome dataset NURSA Protein-Protein Interactions
Description: FGR proto-oncogene, Src family tyrosine kinase. This gene is a member of the Src family of protein tyrosine kinases (PTKs). The encoded protein contains N-terminal sites for myristylation and palmitylation, a PTK domain, and SH2 and SH3 domains which are involved in mediating protein-protein interactions with phosphotyrosine-containing and proline-rich motifs, respectively. The protein localizes to plasma membrane ruffles, and functions as a negative regulator of cell migration and adhesion triggered by the beta-2 integrin signal transduction pathway. Infection with Epstein-Barr virus results in the overexpression of this gene. Multiple alternatively spliced variants, encoding the same protein, have been identified. [provided by RefSeq, Jul 2008] (NCBI Entrez Gene Database, 2268)
Link: http://www.ncbi.nlm.nih.gov/gene/2268
Set type: interacting protein
Association: protein-protein associations by co-occurrence of proteins in complexes recovered using IP-MS
Measurement: protein complex by immuno-precipitation followed by mass spectrometry

Genes (4):
- AFF4 (ALF transcription elongation factor 4)
- AFF1 (ALF transcription elongation factor 1)
- CCNT1 (cyclin T1)
- MLLT1 (MLLT1 super elongation complex subunit)
